# positive chemotaxis

Organism: Danio rerio
Source: Gene Ontology annotations
Aspect: biological process
Evidence codes: IEA electronic annotation; ISS sequence or structural similarity

The directed movement of a motile cell or organism towards a higher concentration of a chemical.

Genes annotated directly (1):
- scrib (scribble planar cell polarity protein): involved in, ISS

Genes annotated directly: involved in, IEA (12):
ccl33.3, ccl39.2, cxcl11.1, cxcl11.3, cxcl11.4, cxcl11.6, cxcl11.7, cxcl13, cxcl8a, cxcl8b.1, dcc, vegfaa

Identifier: GO:0050918
Synonyms: chemoattraction
Parent terms: is a chemotaxis
